BL6780 (NIPBL)
Homo sapiens, Harmonizome dataset NURSA Protein Complexes

Set type: protein complex
Association: protein-protein complex associations by identification of protein in complex recovered using IP-MS
Measurement: protein complex by immuno-precipitation followed by mass spectrometry

Genes (316):
ACACA ACTA1 ACTB ACTC1 ACTG1 ACTG2 ACTL6A ADNP AHCYL2 ALDOA ANKRD11 ANLN ANXA2 API5 AQR ARHGEF2 ATAD5 ATR ATRIP ATXN1L BAIAP2L1 BARD1 BHLHE40 BRD3 BRD4
BRDT BUB3 C4B CBX3 CBX5 CCAR1 CCAR2 CCNT1 CCT2 CDC5L CDK9 CDKL5 CEP170 CEP97 CHD8 CHTF18 CIC CMAS CNOT1 CNOT2 COPG1 CPSF6 CRNKL1 CSTA CTNND1
DDB1 DDIT4 DDX17 DDX19A DDX21 DDX39A DDX3Y DDX46 DDX5 DDX50 DHX15 DHX9 DIDO1 DNM2 DONSON DSG1 DSP EBNA1BP2 EEF1A1 EEF1A2 EEF1G EEF2 EFTUD2 EHMT1 EHMT2
EIF4A2 EIF4A3 ELOB ELOC EML2 EML4 ENO1 ERCC4 ETNK2 EWSR1 EXOSC6 FHL3 FIP1L1 FNBP4 FNDC11 FOXJ3 GAPDH GATAD2B GCN1 GPI GSE1 GTF2I GTF2IRD1 GTF3C2 GTF3C3
GTSE1 H2AC8 H2BC10 H4C16 HCFC1 HDAC1 HDAC2 HDLBP HELLS HLTF HMG20B HNRNPA1 HNRNPC HNRNPD HNRNPF HNRNPH2 HNRNPK HNRNPM HNRNPU HNRNPUL2 HOXD9 HRNR HSP90AA1 HSP90AB1 HSP90B1
HSPA1B HSPA1L HSPA2 HSPA4 HSPA4L HSPA5 HSPA6 HSPA8 HSPB1 HSPD1 IK IL16 INO80 INTS1 INTS4 IPO5 IQGAP1 ISY1 KAT2A KDM1A KHDC4 KHDRBS1 KIF23 KIF2C KIFC1
KPNA1 KPNA2 KPNA5 KPNB1 LARP7 LAS1L LDHA LMNA MAGED2 MATR3 MAU2 MDC1 MDN1 MED16 MED27 MED4 MKI67 MRGBP MSH2 MSH6 MTA2 MTREX MYH9 NACA NBN
NCOR1 NIPBL NOLC1 NONO NPM1 NUCLEOLIN NUMA1 NUP107 NUP133 NUP153 NUP214 NUP35 OGT ORC1 PARP1 PAXIP1 PCBP1 PCBP2 PCDH11Y PDCD10 PDS5A PGK1 PHF21A PIAS2 PIAS4
PNO1 POU2F3 PPIE PPIL1 PRDX1 PRDX2 PRPF19 PRPF6 PRPF8 PRR12 PRRC2A PSMD2 PTBP1 PUF60 QKI RACGAP1 RAD21 RAD50 RAD51AP1 RAN RANBP2 RANGAP1 RBBP7 RBM25 RBM28
RBM39 RBM4 RCOR1 RENBP REXO4 RFC1 RFC2 RFC3 RFC4 RFX5 RGP1 RIF1 RPL3 RPL4 RPL7 RPL7A RPL8 RPLP0 RPRD2 RPS15A RPS25 RPS27A RPS3 RUVBL1 RUVBL2
SART3 SENP3 SFPQ SLTM SLX4 SLX4IP SMARCA4 SMARCC2 SMC1A SMC3 SMU1 SNRNP200 SNRPD1 SNW1 SP1 SSRP1 STAG2 SUPT16H SUPT6H SYF2 TAGLN2 TARDBP TCOF1 TFIP11 TKT
TOP2A TOP2B TPI1 TRIM28 TRMT1 TTF2 TUBA1B TUBA1C TUBA3E TUBB TUBB2A TUBB3 TUBB4B TUBB6 TXN U2AF1 UBA1 UPF3B USP1 USP8 WAPL WDR48 WDR5 WIZ WRNIP1
XAB2 XPO1 XRCC5 XRCC6 YWHAB YWHAG YWHAZ ZBTB21 ZBTB3 ZBTB47 ZCCHC8 ZEB2 ZHX2 ZNF148 ZNF609 ZWINT
